negative regulation of immunological synapse formation (GO:2000521)
Homo sapiens, miEAA, GO Annotations indirect mature

microRNAs (3):
- hsa-miR-424-3p
- hsa-miR-744-5p
- hsa-miR-128-3p
